Organism: Homo sapiens
Source: GenCC gene-disease validity submissions

Genes (1):
- PDE10A (phosphodiesterase 10A): supportive (autosomal dominant, Orphanet) PMID:27058446 PMID:27058447

Disease: childhood-onset benign chorea with striatal involvement
Identifier: MONDO:0044332
